PMC6962646-mmc2.xlsx-StemCell Genesets 2018-DNTTIP1 DNTTIP1
Homo sapiens, Enrichr library Rummagene transcription factors

Study: PMC6962646
Set type: gene sets mined from supplementary tables of open-access papers
Resource: https://rummagene.com/

Genes (102):
- ADAM22 (ADAM metallopeptidase domain 22)
- ADGRG6 (adhesion G protein-coupled receptor G6)
- AGPAT1 (1-acylglycerol-3-phosphate O-acyltransferase 1)
- ALAS2 (5'-aminolevulinate synthase 2)
- ANKRD28 (ankyrin repeat domain 28)
- ATP10A (ATPase phospholipid transporting 10A (putative))
- BLVRB (biliverdin reductase B)
- BTBD3 (BTB domain containing 3)
- BTK (Bruton tyrosine kinase)
- C5AR1 (complement C5a receptor 1)
- CAPG (capping actin protein, gelsolin like)
- CCDC136 (coiled-coil domain containing 136)
- CCDC3 (coiled-coil domain containing 3)
- CCR3 (C-C motif chemokine receptor 3)
- CD33 (CD33 molecule)
- CDH4 (cadherin 4)
- CHPF2 (chondroitin polymerizing factor 2)
- CHST7 (carbohydrate sulfotransferase 7)
- CKAP4 (cytoskeleton associated protein 4)
- CNGB1 (cyclic nucleotide gated channel subunit beta 1)
- COX8A (cytochrome c oxidase subunit 8A)
- CPXM1 (carboxypeptidase X, M14 family member 1)
- DUSP6 (dual specificity phosphatase 6)
- EGR3 (early growth response 3)
- EIF4ENIF1 (eukaryotic translation initiation factor 4E nuclear import factor 1)
- ELL2 (elongation factor for RNA polymerase II 2)
- FABP5 (fatty acid binding protein 5)
- FABP5P3 (fatty acid binding protein 5 pseudogene 3)
- FBXL3 (F-box and leucine rich repeat protein 3)
- FCER1A (Fc epsilon receptor Ia)
- FCGR2A (Fc gamma receptor IIa)
- FCGR2B (Fc gamma receptor IIb)
- FCGR2C (Fc gamma receptor IIc (gene/pseudogene))
- FHIT (fragile histidine triad diadenosine triphosphatase)
- FLT3 (fms related receptor tyrosine kinase 3)
- FN3K (fructosamine 3 kinase)
- GDF1 (growth differentiation factor 1)
- GIMAP1 (GTPase, IMAP family member 1)
- GSR (glutathione-disulfide reductase)
- HACD1 (3-hydroxyacyl-CoA dehydratase 1)
- HBB (hemoglobin subunit beta)
- HBD (hemoglobin subunit delta)
- HSF2 (heat shock transcription factor 2)
- IL2RG (interleukin 2 receptor subunit gamma)
- IL6ST (interleukin 6 cytokine family signal transducer)
- INSIG1 (insulin induced gene 1)
- IRF4 (interferon regulatory factor 4)
- ISL1 (ISL LIM homeobox 1)
- ITGA6 (integrin subunit alpha 6)
- ITK (IL2 inducible T cell kinase)
- ITSN1 (intersectin 1)
- JAKMIP2 (janus kinase and microtubule interacting protein 2)
- KCNAB1 (potassium voltage-gated channel subfamily A regulatory beta subunit 1)
- KLF4 (KLF transcription factor 4)
- KRT19 (keratin 19)
- LPCAT3 (lysophosphatidylcholine acyltransferase 3)
- MAPK9 (mitogen-activated protein kinase 9)
- MROH7 (maestro heat like repeat family member 7)
- MSANTD3-TMEFF1 (MSANTD3-TMEFF1 readthrough)
- MYO1D (myosin ID)
- NCOA3 (nuclear receptor coactivator 3)
- NRIP1 (nuclear receptor interacting protein 1)
- PAQR9 (progestin and adipoQ receptor family member 9)
- PBX4 (PBX homeobox 4)
- PFKP (phosphofructokinase, platelet)
- PGAP1 (post-GPI attachment to proteins inositol deacylase 1)
- PIP4K2B (phosphatidylinositol-5-phosphate 4-kinase type 2 beta)
- PLCB4 (phospholipase C beta 4)
- PODN (podocan)
- PPM1G (protein phosphatase, Mg2+/Mn2+ dependent 1G)
- PRKCH (protein kinase C eta)
- PRPF40A (pre-mRNA processing factor 40A)
- PRUNE1 (prune exopolyphosphatase 1)
- PXDN (peroxidasin)
- RASAL1 (RAS protein activator like 1)
- RBBP6 (RB binding protein 6, ubiquitin ligase)
- RBM7 (RNA binding motif protein 7)
- RFXANK (regulatory factor X associated ankyrin containing protein)
- RPL22 (ribosomal protein L22)
- SCCPDH (saccharopine dehydrogenase (putative))
- SCN4B (sodium voltage-gated channel beta subunit 4)
- SEC24A (SEC24 homolog A, COPII component)
- SIGLEC6 (sialic acid binding Ig like lectin 6)
- SLC30A10 (solute carrier family 30 member 10)
- SLC39A3 (solute carrier family 39 member 3)
- SLC44A1 (solute carrier family 44 member 1)
- SLC46A2 (solute carrier family 46 member 2)
- SLIT3 (slit guidance ligand 3)
- SMARCD3 (SWI/SNF related BAF chromatin remodeling complex subunit D3)
- SOWAHA (sosondowah ankyrin repeat domain family member A)
- SPOCK1 (SPARC (osteonectin), cwcv and kazal like domains proteoglycan 1)
- SRD5A2 (steroid 5 alpha-reductase 2)
- SRGN (serglycin)
- STYK1 (STY kinase 1)
- TCEA3 (transcription elongation factor A3)
- TEX35 (testis expressed 35)
- TMEFF1 (transmembrane protein with EGF like and two follistatin like domains 1)
- TRANK1 (tetratricopeptide repeat and ankyrin repeat containing 1)
- TRAT1 (T cell receptor associated transmembrane adaptor 1)
- TYROBP (transmembrane immune signaling adaptor TYROBP)
- UBLCP1 (ubiquitin like domain containing CTD phosphatase 1)
- ZCCHC3 (zinc finger CCHC-type containing 3)
